Transcription factor: PRDM10 (PR/SET domain 10)
Species: Homo sapiens
Database: ChEA3 tissue library, retina
Content: genes co-expressed with the factor in samples of this tissue

Co-expressed genes (300):
SREK1, CPSF6, UBR5, SFPQ, C8orf44, PHF20L1, MASP2, HNRNPH1, ANKRD50, NKTR, RP11-295P9.13, RGS17, CCDC14, HP1BP3, HECTD2, DCAF16, MED23, MARCKS, CREB1, NAA16, PURG, TRIM71, MTF2, TRIM33, PHIP,
TFDP2, POU3F2, LRP6, PGAP1, LGR4, FUBP1, E2F8, MIR1915HG, CREBZF, NSUN6, PHTF1, TTC14, ZNF84, MAP3K7, TMEM218, NSD3, CDH12P2, CTC-493P15.2, EPC2, WDR27, NWD2, ZNF704, STAG3, NR2C2, SF3B1,
PDE7A, KLRA1P, SMARCAD1, DPY19L2, DMTF1, CCDC88A, FAM76B, RP11-667M19.9, TIA1, AGAP5, PPWD1, ZC3H12C, MAGI1, U2SURP, YTHDC2, CNOT6, SCN3A, NRARP, DPY19L2P1, RBM12B, MARCHF6, CCNT2, PVRIG, ARHGEF26, GRIP1,
TRIM24, ZNF117, SP3, EIF3EP1, UHRF2, TMTC2, TAS2R5, MYB, PHF14, CEP170, VASH2, SLC10A7, HNRNPR, ADGRA3, PLXNC1, USP24, ADGRL2, PBRM1, TNKS, CCDC39, MSANTD2, TMPO, NEUROG2, TTC21B, ZFP62,
EPHA5, ZFC3H1, FUT9, FANCC, PPIEL, ZNF852, EZH2, EED, CCT6A3P, GLI3, RC3H2, PAN3, ZBTB10, TRMT13, EMSY, ANAPC4, SENP7, NSD1, SORCS1, FAM13B, GLYATL1P2, RPSAP41, SLCO5A1, ZBTB39, TRDMT1,
RIF1, UBXN7, PNISR, MED13L, ZC3H11A, PAX6, IQCC, SEPSECS, TAS2R10, UBXN2B, RP11-488L18.6, HNRNPU, P2RY12, MAPK8, ERV3-1, MMP16, ANKRD20A2P, SOX4, PTMA, CHD1, ZNF300, DHX15, TRIM45, TRIM13, EML4,
TAS2R4, RP11-248C1.3, PCGF3, ELOCP19, FNBP4, C2orf68, C2CD5, RP5-966M1.5, MON2, RP4-777O23.3, RP4-635E18.9, RP3-382I10.7, SNAPC3, CNOT2, NIPBL, ZNF248, PTPRD, ZFP69, CCDC34, KALRN, CNTRL, APAF1, FBXO30, TCERG1, ZSCAN23,
PDZK1, ARHGAP21, BMS1P2, KDM5A, LMNB1, ITGB3BP, TAFA2, RP11-488L18.4, METAP1D, KLHL23, PUM1, SNRPGP10, RP11-524C21.1, RP3-403A15.5, DNAJC24, EBLN2, RBBP4, ILDR2, LRRTM3, PDS5B, ZNF662, CAVIN4, MAML1, CRACD, E2F5,
LHX9, SRSF11, CSRNP3, CAMK4, ACVR2B, DHX9, TSC1, AGAP4, RFX3, HNRNPDL, ASCL1, CPAP, CAND1, INTS8, SUPT20H, STOX2, FNBP1L, NEK3, GTF2I, SRSF10, CELF1, FAM117B, RBMS1P1, THSD7A, KIF15,
HMGB1, MTRF1, DHX36, SACS, PTPRZ1, CXXC4, RORB, FBXO38, RP11-263K4.1, N4BP2, NR2C1, CHD7, PTPRQ, CHD4, XRCC5, CEP83, HAUS3, RP11-144O23.8, MEIS1, RBM48, SOX2, AGO1, NBPF12, MOB3B, RP1-283E3.4,
NUP160, FAM184B, MFN1, BHLHE22, TAS2R6P, TSSK4, PTF1A, CLK1, ANKRD10, MSL2, EXOG, KCNMB4, SUDS3, EPHB2, CNTLN, EDRF1, DLL1, CDC7, PRDM13, GPR135, LRRN3, SESTD1, ADGRB3, AC007386.3, SPAST,
GSK3B, HIP1, ZC2HC1A, WDR19, PROKR1, RP11-345P4.6, NCBP1, ATF7IP, ATXN7L1, NAALAD2, DENND11, RASA1, KMT5B, OR7E7P, CEP57, PLPPR1, CUX2, PRP4K, BICD1, C14orf39, PCDHB15, CYP2R1, C9orf72, MTERF2, SLC35E2A
